Organism: Schizosaccharomyces pombe
Source: PomBase single-locus phenotype annotations

Genes whose perturbation gives this phenotype (1):
- dnt1 (nucleolar protein Dnt1): dnt1delta (deletion, Western blot assay) PMID:22809626

Phenotype: increased ubiquitin ligase activity during mitotic metaphase
A molecular function phenotype in which the observed rate of ubiquitin ligase activity is increased during metaphase of the mitotic cell cycle.
Identifier: FYPO:0002973
Synonyms: increased ubiquitin ligase activity during metaphase of mitosis; increased ubiquitin-protein ligase activity during mitotic metaphase
Parent terms: is a increased ubiquitin ligase activity
